tooth mineralization (GO:0034505)
Rattus norvegicus, miEAA, GO Annotations indirect mature

microRNAs (1):
- rno-miR-29b-3p
